Relations of Homo sapiens SH3BGR in curated interaction databases, through Pathway Commons

SH3BGR interacts with AGO2 (BioGRID) [PMID 29955039]; CAPN1 (BIND/BioGRID/HPRD) [PMID 12358155]; DCP1B (IntAct/BioGRID) [PMID 28514442, 33961781]; DEFB127 (IntAct/BioGRID) [PMID 28514442, 33961781]; FCHSD2 (IntAct/BioGRID) [PMID 18654987]; HNRNPL (BioGRID) [PMID 28611215]; IGF2BP3 (IntAct/BioGRID) [PMID 28514442]; TRNAU1AP (BioGRID) [PMID 35831314].